RRAGD
Homo sapiens, miEAA, NPInter mature

microRNAs (76):
hsa-miR-106a-3p, hsa-miR-106b-3p, hsa-miR-1208, hsa-miR-1229-3p, hsa-miR-1236-3p, hsa-miR-1246, hsa-miR-1248, hsa-miR-1253, hsa-miR-1264, hsa-miR-129-2-3p, hsa-miR-130a-3p, hsa-miR-130b-3p, hsa-miR-17-3p, hsa-miR-203a-3p, hsa-miR-2053, hsa-miR-2054, hsa-miR-20a-3p, hsa-miR-20b-3p, hsa-miR-2116-3p, hsa-miR-216a-3p, hsa-miR-23b-3p, hsa-miR-27a-3p, hsa-miR-27b-3p, hsa-miR-296-3p, hsa-miR-29a-3p,
hsa-miR-300, hsa-miR-301a-3p, hsa-miR-301b-3p, hsa-miR-302a-3p, hsa-miR-302b-3p, hsa-miR-302c-3p, hsa-miR-302d-3p, hsa-miR-302e, hsa-miR-3065-3p, hsa-miR-3153, hsa-miR-3167, hsa-miR-335-3p, hsa-miR-365a-3p, hsa-miR-365b-3p, hsa-miR-3666, hsa-miR-372-3p, hsa-miR-373-3p, hsa-miR-381-3p, hsa-miR-423-3p, hsa-miR-4266, hsa-miR-4295, hsa-miR-4310, hsa-miR-4311, hsa-miR-454-3p, hsa-miR-490-3p,
hsa-miR-499a-3p, hsa-miR-513a-3p, hsa-miR-519d-3p, hsa-miR-520a-3p, hsa-miR-520b-3p, hsa-miR-520c-3p, hsa-miR-520d-3p, hsa-miR-520e-3p, hsa-miR-520f-3p, hsa-miR-520g-3p, hsa-miR-520h, hsa-miR-526b-3p, hsa-miR-548c-3p, hsa-miR-549a-3p, hsa-miR-551b-3p, hsa-miR-576-3p, hsa-miR-603, hsa-miR-635, hsa-miR-641, hsa-miR-7-1-3p, hsa-miR-7-2-3p, hsa-miR-760, hsa-miR-769-3p, hsa-miR-876-3p, hsa-miR-877-3p,
hsa-miR-93-3p
